# calcitonin family receptor activity

Organism: Sus scrofa
Source: Gene Ontology annotations
Aspect: molecular function
Evidence codes: IEA electronic annotation

Combining with any member of the calcitonin family (e.g. adrenomedullin, adrenomedullin 2 (intermedin), amylin, calcitonin and calcitonin gene-related peptides (CGRPs)) to initiate a change in cell activity.

Genes annotated directly (1):
- CALCR (calcitonin receptor): enables, IEA

Further genes annotated to more specific terms (4):
CALCRL, RAMP1, RAMP2, RAMP3

Identifier: GO:0097642
Parent terms: is a G protein-coupled peptide receptor activity
Child terms with annotated genes: adrenomedullin receptor activity (3); calcitonin gene-related peptide receptor activity (3); calcitonin receptor activity (2); amylin receptor activity (3)
